Pleural mesothelioma malignant advanced
Homo sapiens, DisGeNET, all sources

UMLS: C0854889
Class: Neoplastic Process

Score below 0.1, mostly text-mined (8):
ALOX12, ALOX5, ALOX15, TIMM8A, DPP4, LOX, VEGFA, MLRL
